Hidradenitis
Homo sapiens, Enrichr library PheWeb 2019

Set type: genes mapped to variants associated with a trait
Resource: http://pheweb.sph.umich.edu/

Genes (28):
TRIM2, GCLC, EN1, BARX1, MZT1, EDIL3, AP1S3, HHIPL2, RUNX1, POU3F4, MARCO, LYPD8, LRIG2, MPDZ, DMRT2, TRIB2, IQCJ-SCHIP1, CSMD1, MFSD1, BRWD3, RBBP8, AP003062.1, DYRK2, NFIB, FAM20C,
KBTBD12, FSHR, MTMR10
